Organism: Bos taurus
Source: Gene Ontology annotations
Aspect: molecular function
Evidence codes: IEA electronic annotation; ISS sequence or structural similarity

Genes annotated directly (1):
- UCP2 (uncoupling protein 2): enables, ISS; IEA

GO term: oxaloacetate transmembrane transporter activity
Enables the transfer of oxaloacetate, the anion of oxobutanedioic acid, from one side of a membrane to the other.
Identifier: GO:0015131
Parent terms: is a C4-dicarboxylate transmembrane transporter activity
